Organism: Homo sapiens
Source: Harmonizome dataset Rummagene Transcription Factor Associations 2026
Set type: transcription factor
Association: gene-transcription factor associations from automated text-mining of biomedical literature
Measurement: association by text-mining

Genes (26):
AHDC1, CCNL2, CHD7, CHML, CIZ1, DHTKD1, DNMBP, DUSP6, ERRFI1, FBXO31, FEM1C, IGF1R, MSH6, NKRF, NXT1, OGT, POGZ, PRPF31, PTGR3, RPUSD2, SEC16A, SF3B1, TECPR2, TPD52L2, TRIM13,
ZNFX1

Gene list: PMC12178860-DataSheet1.pdf-357-MLXIP_MLXIP
Study: PMC12178860
